Organism: Homo sapiens
Source: TFLink, small- and large-scale evidence

Targets (2019):
ANAPC13, MCEE, BCS1L, GTF3C4, ANKHD1-EIF4EBP3, LSR, ME1, COPZ1, MIDEAS, EIF2D, IKBKE, DBNL, ARPC3, PTPRN, SERINC4, MKS1, UQCRC1, MCF2L, UBC, FBXW5, HNRNPUL1, RNF126, CREBZF, NAA30, RBBP7,
ZNF865, SELENOM, DPP8, HCN3, SET, COLGALT1, SIX4, CCNG2, DTWD2, ENC1, OARD1, TECPR1, TCP11L2, LHFPL4, TMED8, ZNF860, TRAPPC6A, GATAD1, PDE4A, AMD1, PCBD2, LTB4R2, ARF4, CPNE8, PRKAR1A,
TUBB4B, DCAKD, RBM45, NEDD4L, UBR3, HOXA13, PITPNM1, IL5, UBASH3B, BAG4, AHCYL2, TREX1, NUDT3, ATAD2B, SOCS5, MYC, ICA1L, SQLE, TMPRSS4, HAUS2, UQCC4, SLC16A13, TAF15, TAF4B, ENSA,
POLDIP3, SEC14L1, ITGA3, RPS19, HCFC2, MTRNR2L8, ZNF512, NAIF1, RPP14, POU2F1, CIDEB, KHNYN, ZDHHC13, ICE2, ING1, EFCAB13, RNF14, LRRD1, CYP51A1, RABIF, KLHDC9, WNT1, PDE7A, PREP, HMGCR,
FAU, G3BP2, FAM81A, RAD9B, ACBD6, SLC38A10, CENPT, TFAP2A, IARS1, SLC16A1, DARS2, SNRPD3, MSH5, KCNG3, PUS10, CLK3, BMP4, USF1, ZNF581, DYDC1, SCYL3, POLR3B, RPS17, PARP3, ZBTB40,
BLOC1S1, TAP1, MGAT4B, NUDCD2, CNTRL, ZDHHC5, MRPL32, HSBP1L1, RPL36, CSNK1A1, DLL1, SP2, SUMF2, RSRP1, FAM111A, CDCA3, TBCE, SNX17, PHF1, KNL1, SIK2, ATL1, GDF9, MPST, TUBG1,
CCDC184, POM121L2, ERC1, PHYH, TPGS2, CHGB, TMEM139, LGR6, SLC7A6OS, USP22, VMP1, ZNF565, ASNSD1, AHSA1, UTP23, MAT2A, SLC5A6, FIRRM, KLHL22, ATP11A, RPL22L1, FRMD6, LZTS2, EPOR, CUL3,
ENO1, LTBP3, NAP1L1, PFKM, PRC1, HYPK, STX3, SAE1, GPATCH8, NDUFB2, HSP90AA1, STXBP3, ALG2, PSMD9, DGCR6L, SPRYD7, SPRY1, WDR62, RANBP1, TAPBPL, FAM76B, CMC2, SH3RF2, TMEM123, SCNM1,
MEST, HOXA4, HPCAL1, LPCAT4, ECE2, PPIA, WDR81, ASCC3, PRMT7, TRAPPC13, HARS1, STT3B, DDX50, KIFC2, TK2, TP53I3, CCDC87, SQSTM1, INKA2, PAAF1, ANAPC5, FSIP1, MYO1E, IQGAP2, CDC42SE1,
ANXA2, NCOA3, MAPKAP1, TGFBI, COIL, SNAPC3, WDFY2, SUDS3, ARHGAP9, MTG2, RPL8, MLST8, OAZ3, RBIS, SGK1, SYNPO, RAB24, RAD51, C17orf75, GUCD1, ACER2, IRF6, ZNF189, SELL, MEF2B,
TPR, MMP15, MAP4K5, CISD3, EEF1G, RGS9, NT5C3A, CRACR2B, ZNF207, ROR1, TTYH1, TPGS1, COQ2, WWOX, BAZ2A, ATG16L1, PODXL, FLOT1, SRCIN1, TFAM, GPR137C, LYPLA2, SLC14A2, PSMB9, ELP1,
HOXB3, KDM1A, EPB41L4B, LRRC73, ESRRA, DRG2, PIK3CB, ATP5MC1, RNF167, MANF, ARHGEF37, TPBG, USP48, TBC1D17, ATP5MJ, KHDC4, ZNF146, CKLF, TARS2, MZT2A, RAB21, PLSCR4, FBXO38, C8G, PIGG,
PPRC1, DCTN1, GVQW3, COL16A1, JARID2, RPS9, FTSJ3, GNMT, GALNT8, TIPIN, APLF, FABP5, NDUFA8, MORF4L2, ZC3H10, MAPK6, LUC7L2, PDK2, POLR2I, HMGA2, GGA3, NUDT21, PDCD10, SPEF2, PMVK,
VIPAS39, DUSP12, HSF2, PNPLA8, CAMK2N1, PARP6, IPO13, FAM161B, ZSCAN25, AP4B1, SLC35F2, SOCS3, NCKIPSD, ATG101, MEGF8, KRTCAP2, PEX16, ASPHD1, ACAD11, TOE1, JSRP1, HSPA1B, TXNDC16, TUFM, FAM227B,
VARS1, CABIN1, C1QL4, PRR5L, CA11, CCT7, RUSC1, RASSF1, RUVBL2, APMAP, GGT1, UFL1, IFT122, TNIK, FBXO41, NECTIN2, FBXO15, TNFRSF19, PTPRA, RPLP0, MIS12, SP1, NCEH1, PDK4, KPTN,
AP3M1, RAB40C, MCM4, KDM3A, CLOCK, EPHB4, ANKRD36, U2SURP, ETS2, IRAK4, CKLF-CMTM1, PARP2, PARP16, HSPA1A, ZNF181, SCAMP5, RSRC1, CLPS, PPP1R1C, FAAP20, PHB2, NADK, PYGB, NASP, PNPO,
SUPT3H, C2CD5, CFL1, PHF5A, UBE2V1, ATF4, ELMOD2, MYCL, SRRM3, ATP5IF1, RWDD1, HINT2, RBM28, ARAP1, OSBPL10, EMC9, PDHB, KATNB1, LEO1, SMIM7, MYL12B, KRIT1, NR1H2, ADNP, PLEKHG7,
ARHGAP8, TBCB, EMC10, PLPP1, HOOK1, CFAP36, FHDC1, PGBD3, MUTYH, TBC1D19, PDCD11, NDUFS3, CEACAM7, KAT5, LSM8, UBE2M, RBM17, TIMM13, EIF2AK3, ORMDL1, AFG3L2, SDF2, RPL23, CARD8, CDKN2AIP,
FAF2, HIKESHI, ESRP1, DKK1, CACNB3, EIF1, SCAPER, PDHA1, PHOSPHO2, CENPP, DEPDC4, EPRS1, RAF1, HDAC5, RNF215, ADK, DAZAP2, HYKK, SCLY, ANKRD26, CRLF3, SRCAP, IMMT, CAPS2, CCN1,
TLDC2, PTK2B, TAB1, EMG1, TMEM18, PATJ, THAP12, SLC25A51, CCDC192, RPL18, NAB2, TAF5, DHRS13, CLDN4, TMEM60, QRICH1, TMEM53, CHRNA7, SLC39A8, LY75, CEP63, KIF1B, ITGB3BP, PMEL, TIMM21,
PCCB, LASP1, NUFIP1, FAN1, SDCBP2, UBE2QL1, MED20, DYRK3, SMARCC2, S100A14, RPL26L1, LETMD1, GSPT1, PRPH, CARS2, PGM1, MMRN2, PIGT, BAIAP2L1, MRPS28, EPHB3, PRMT3, ZNF280D, RFXANK, TNFRSF10B,
GLG1, JOSD2, RLIG1, PTMA, GNL2, MRPS7, SLC25A12, AP3B1, CD164, RHOD, ZBED5, TOMM6, PNISR, MED8, IFT56, THSD4, AQR, PITRM1, UBB, PHKG2, FASTKD4, ARL2BP, TAF6L, RUNDC3B, RAB27A,
TTC4, NDUFA7, N4BP1, PRDM8, L3HYPDH, MPHOSPH10, DDX47, COXFA4L3, PSD, GYS1, CYLD, ZNF580, KIAA0319, WDR55, ZNF394, HDDC3, OAZ1, RTN4RL1, LEKR1, SULT6B1, FMC1, CCDC144A, LIPG, STC2, DEDD,
CHD9, FAF1, IFT27, MAPRE2, JPT1, SNRNP35, SLC25A48, FAM131B, EIF2B4, PLEC, KIRREL3, TST, PARM1, S100A2, ARL2, FOSL2, PSPC1, IKZF4, ZMYM6, NUSAP1, NEURL4, OIP5, H2BC17, CNOT7, TCAF1,
ITGA7, TMEM33, SKIC2, BORCS8, C6orf89, EEF1AKMT4, C1QBP, PPP5C, CEMIP, EFCAB7, ZFAND4, KBTBD4, S100A10, HS3ST1, FXYD3, SIVA1, CCNL1, EVI5L, UNC50, NCOA2, RASSF4, PTPRZ1, SYTL1, FUT4, SRP14,
RBM8A, ZNF574, GLI1, AMPD2, LTN1, DNAL1, PRICKLE4, ALDH3A1, CCDC124, MIEN1, SFT2D1, STAT3, NT5DC1, SPRY2, MATR3, EME1, PDCD6IP, TLX1, ANKRD36B, LARP6, E2F2, LACTB, MARS1, SEMA5B, IGLV3-21,
SLC75A1, RPL32, TBL1XR1, ANKS6, ERGIC3, SHARPIN, NFE2L2, FAT1, TMCO6, WDR6, USP8, JUP, CCDC186, CIMIP5, DGAT1, SCAF11, STRAP, ARL4A, TIMM10, MTERF1, SUPT16H, RPA2, CTTNBP2, NUMA1, ABT1,
KIAA1328, MYL12A, PMPCB, UCHL3, ROPN1L, ELMO3, INO80, RSRC2, DCLRE1B, LXN, TMEM87A, XTBD1, SF3A3, FUT8, ZBTB14, CDC50A, NRM, ZDHHC12, TMC4, RPS15A, PRCP, BLVRB, BATF2, HDGFL2, BAZ1B,
PIERCE2, MTMR12, SMG9, ALG3, NCOA4, COQ6, TMEM192, SLU7, MLF2, JADE2, VEZT, TRIM23, ING4, NDUFA6, SNRPB, CPEB4, RAD54B, ABCA3, SOS2, POC5, TMEM120A, TMUB2, PPM1F, ARRDC4, METTL25,
GALK2, F12, FER, TPD52L2, FBXO34, PLCD3, VPS4B, MICAL3, HOMER1, SH3YL1, FRS3, DST, ZNF691, MEF2C, MAD2L1BP, ANO6, GLRX5, STK10, UTP3, TRUB1, YWHAG, GFER, EFHB, BCAR3, FXN,
HNRNPA1, HSPA1L, ORMDL2, GMNN, CAPZA1, MKRN2OS, TPMT, NR6A1, GABBR1, ZNF425, AURKB, PRELID1, COA5, RSPH3, ATP10B, NUP155, SLC35D4, ICAM5, TLCD4, TDRD3, CTDSPL2, GPAM, RERG, ISG20L2, RNF32,
GOSR1, VPS51, SPAG7, ABCF2, TSEN2, POLR1D, ARHGAP5, CHP1, MED29, COQ10A, MBLAC1, TMEM41A, MAP3K5, TMEM116, MEF2D, AHRR, GHRHR, H2AZ2, PDE4D, PBX3, ANAPC4, PUS7L, PYROXD1, RPS14, PIGU,
PTPRG, COPS5, SZT2, SRSF2, HAPLN1, ZNF827, CCDC77, GORASP2, AKT1S1, UBE3C, AGBL5, KIAA1671, ERCC4, MTHFSD, EPS8, HSPA9, RIOK2, DBF4B, SNX13, EXD1, ORC2, SIL1, TUBD1, MASP2, ACIN1,
GARS1, IVD, TRMT2A, CEMIP2, GOLGA3, MYO1B, GRPEL1, MALSU1, STMN1, PRKAR1B, SLC30A7, CFAP210, FXYD5, NFIX, TTF2, CDK17, GATA6, FIBP, WNT5B, DSG3, CPEB2, METAP1, SEPTIN7, SFXN5, R3HCC1,
ACY1, FADS1, INKA1, HDHD2, NECAP2, YAP1, RBM48, TOMM40, EFNA1, KNTC1, ARL6IP1, B9D1, TMCO1, TMEM8B, DUSP23, ATP6V0D1, PPP2R5A, GRM8, GMEB2, MORN5, ZSCAN21, SPRED1, MAP2K1, KDM2A, PSMD1,
ABHD2, TRIB2, PYM1, NAGK, PPP3CA, SNX1, HRH1, NUMB, FAM117A, ZNRD2, PSMB3, MYL6B, TNFSF9, LRRC59, ELL3, ATRAID, KIF3A, TMEM144, POLH, ZNF764, FRS2, LSM11, ULBP3, RPL37A, EFCAB5,
SERINC5, TREX2, TMBIM4, HEXIM2, MYO7A, MACC1, ZNF780A, RPH3A, POLM, MRPL34, SLC22A4, DNAJB1, PCBP2, SRP9, ZNF397, ARID3C, TRABD2B, ZC3HAV1, HOOK2, PTPRE, KBTBD6, G3BP1, PLCB3, CADPS2, VPS29,
UBE3D, S100A11, H3C1, PRADC1, ZNF219, VEGFA, PPFIBP2, SECISBP2L, MSANTD4, EIF2B1, GINS3, CCNT1, SCAF1, DLK2, YTHDF2, GSE1, MCM10, U2AF2, ANKRD31, FGFR1OP2, MTR, SETD7, SPPL3, DNAJA4, FAABTP,
POU6F1, MAIP1, ADSL, UNC45A, DNAJB12, TRPV2, TP53BP1, UBE2F, CRHR2, STAMBP, TMEM134, ATRIP, MRPS9, CHD1L, MAPKBP1, MDN1, FAM184A, ACTR1A, BDP1, GDAP1, POLR3D, MBTD1, HMG20A, VIM, TCERG1,
FNBP4, MAT2B, TSFM, DDIAS, POLR2H, NRN1, SPRYD4, GART, PTDSS2, PCMTD1, NPDC1, BYSL, FAM133B, GADD45B, SAFB2, DNM2, ENPP3, SCAND1, SMIM12, RASGRF2, PSAP, PAXIP1, SLC12A9, PIK3C2A, GPBP1,
TRMO, TMEM250, PCNA, ZC3H6, NYAP1, NUDT9, SPIRE2, MTRFR, MARCHF7, PPA2, SAR1B, HSD17B6, DMXL1, PRR14, SLC11A1, LNX2, YARS1, HINT3, MARVELD2, FOXP4, COG5, PMS1, HROB, MNX1, HIRIP3,
NUDT17, CREB3L4, MRPL9, SNAPC5, SOX6, MIS18BP1, CSPP1, ADRM1, PRKD2, UBXN2A, RABEP2, CALM3, LPIN3, ZNF594, SLC39A1, SMAD3, THAP11, RNASET2, FAM221A, TTC21B, SEC61B, COMTD1, ZNF524, EGLN2, TTC22,
SYNE1, GON7, TOR1AIP1, MTRR, ROBO3, IFT57, ARPC5L, PSMC5, TXNRD1, ALDH5A1, ABCC3, ACYP2, TSR1, CHRD, RPS3, GAN, GFOD2, RBBP5, SPRTN, ZCCHC4, NDRG1, SARS2, KRABD2, CHMP7, NCBP2AS2,
RAB11A, PA2G4, OSBP, HNRNPAB, CYREN, GPR162, CLDN7, LRRC14, PEX1, HERC2, CAMKK2, SETD1A, SUPT4H1, ASNS, HMGCS1, AP1S3, CAPZA2, BBX, NUP160, HEATR1, SLC30A4, TMEM248, PMF1, VPS37A, NFKB2,
MATCAP2, NPTN, MAST2, SLC38A1, CDC14B, MLH3, SH3BP5L, GHR, MT1E, CDKN2C, MAPK14, MAP3K3, TRMT112, NFIL3, CDK7, FBXO22, CZIB, ITFG2, KLF5, RAB26, KLHDC10, UROD, RAD18, DERL2, TCF12,
CIPC, INO80E, NCAPG, RAB3IL1, ZNF687, FGD4, KRT8, PLBD1, USP36, PRMT1, SUCO, XPNPEP3, RSAD1, RPL5, TSPAN31, ZER1, CDC73, ANTXR2, GGT7, MYLIP, UBE2L6, POR, SEMA3B, ZDHHC7, MYL11,
MRPL11, KLHL7, ETFB, BRD2, SLC35A3, ZNF749, RBM19, LRIG2, ZMPSTE24, SH2B1, KPNB1, BTC, SAFB, SYNCRIP, SPTSSB, TRIAP1, ALOX12B, ATF7-NPFF, IPO8, PRICKLE1, TLCD1, GSTA4, TTC14, CREB3L2, DZIP3,
MYO1D, FAM53C, CNBD2, RUFY1, ARPC5, LIG1, RCVRN, PAF1, PPP2R5B, WBP1L, TRIM52, CNPY2, NFU1, CLIC1, SLC3A2, ANKHD1, CHD4, GLCE, ALDOA, TINAGL1, TOX4, PDZD7, C2orf15, AKAP8L, SDR39U1,
SLC25A25, NME2, TMEM82, MAPRE3, PEX13, RGL2, H2BC13, MRPL58, RAPGEF3, SKIDA1, CCL27, RPL11, HSD17B4, KGD4, STIP1, CADM1, ATP5F1C, SEC23IP, GOT2, COPS7A, RPL39L, ZNF19, RHEBL1, PSME3, MTMR9,
FADS2, IGF2BP3, EIF2AK4, CYP11A1, PPA1, NR2C1, ELOVL5, DBI, SLC35A2, GPR160, CIC, BORCS5, ACHE, C1orf21, MUC20, FAAP100, RNF6, ARMH1, LLGL2, SLC39A9, SLCO4A1, XPO6, SLC9A1, NOC3L, INTS13,
HSD11B1L, SLC18B1, TPI1, TP53, VOPP1, NOL7, NAA25, ST13, PLEKHA8, SYCE2, SENP2, RPS12, TMEM11, PPM1H, AGBL3, SRGAP3, EXO1, ABCA2, HMGXB3, NMB, NUBP1, ZNF621, ERH, PDE8A, CA13,
HDAC6, PKN3, GOLGA4, DTX4, TSGA10, AZIN1, GPATCH2L, BRSK2, CRELD1, GRK6, PARL, MRPS12, TMC7, DUSP5, DCXR, ADCK1, EFHD1, ESAM, DTWD1, RAB2B, RAD9A, DMXL2, HNRNPF, FDFT1, DNAI4,
COMMD3-BMI1, CASP2, CHMP5, ASB8, RNGTT, PRMT5, TTLL4, TLL2, MFSD1, PRPF19, CENATAC, MVK, ZFP36L2, IDH1, SLC9A7, HMMR, FIGNL1, CORO6, PRR15, MRPL50, TNFSF10, SLFN5, DCAF17, RBM15, ZNF385A,
OGFOD1, TBC1D10B, DEDD2, ECSIT, KDELR1, CREM, CABYR, SLC43A2, BTF3L4, PLK2, PAQR9, LRTOMT, RLF, TCP1, AP3M2, BRI3, KPNA4, BLOC1S2, PLEKHG2, TBX1, CCDC59, RAET1L, UTP4, GPN2, NRP1,
TTF1, NME1, SKAP1, ABITRAM, MFGE8, PTBP1, UTP18, NPHP4, BDH2, DDX18, KDM5A, KLHL23, RPL36AL, RTKN, PLXDC1, SPRYD3, DYNC2I2, PELP1, H3-3A, KMT2B, CERK, VTA1, POLR1F, CAB39L, AIG1,
GFM1, TRBV14, POLR3A, ARF6, CHCT1, KIFC1, GARIN5A, SYT8, TMEM243, GIPR, ZNF277, CD274, PGBD2, GTPBP10, MUS81, STT3A, MORF4L1, MPZL2, NUP153, SYT17, TMEM203, NOTCH1, SEMA3A, GOLGA1, SEL1L3,
APPBP2, MRPL42, WASL, ABI1, RAD50, FAM120B, PRKAG1, INTS2, UBAP1, TSC22D2, CEBPZOS, IGDCC4, ERBB3, CDS2, RAG1, MBNL1, CAGE1, ATM, PIWIL4, SENP3, SYNE2, EFNA3, NDUFAF6, SFR1, HERC6,
ATP5F1B, CENPL, ADPRS, NAPA, ZBTB4, ARHGAP1, NABP2, ENTPD7, PTGER4, KCTD21, RAB8A, NIPSNAP3A, GRHPR, PEAK1, NPAT, SON, SHLD3, RGS5, ESYT1, PIMREG, KCNA6, SPHK2, TMEM184A, ZKSCAN5, MYG1,
COMMD3, AP3S2, ZNF143, KIRREL1, SIPA1L1, RSL24D1, SEMA6A, CD72, SRSF4, SPATA1, FURIN, STAG1, ZNF398, ARID3A, BAG1, HSP90B1, C1orf52, GUK1, NLGN1, PRSS22, SCARF2, RAVER2, NDUFV1, ANKIB1, REPS1,
CCNJL, ANLN, CDK6, FASTKD5, HLX, RPS20, MCRS1, CXXC1, MED23, ACAP2, LDLR, MOB4, PRELID3B, RACK1, C16orf95, PIGN, PRR3, FRG1, PDGFRB, CGRRF1, ZNF786, CCDC180, SNAP29, SPTBN4, METTL8,
LGI4, MRPL27, CAPN15, NCBP2, JAG1, ATG5, RAPGEFL1, SETDB2, TMEM170A, MIER1, DIAPH1, ZCWPW2, CHTF8, A2ML1, PPIL4, PRPF6, STARD3, NDOR1, SACK1D, C7orf25, MGRN1, FGFR4, CCT3, FANCI, SLC50A1,
ITGAV, LSM1, SLC11A2, LMBRD1, NOL8, SCAMP2, RTN2, SEPTIN8, UBA5, AATF, CCDC91, CNTLN, ST7L, ACVR1B, BTAF1, NIPAL1, RAB5A, PRKDC, RPL34, CLASP2, ATP8B2, PSMD6, TXN2, SERP1, PPP4R3B,
SLC61A1, CALM1, HOXA6, SRPK2, SMIM8, TMEM38A, DMKN, TULP3, GPALPP1, SPAG9, ACAD9, MAP3K11, COX14, RAD51D, MYCBPAP, CYP4V2, TP53I11, PTPN13, PPM1N, NFYA, TRIM31, EML2, EPHB6, LAMTOR5, SCAI,
MAN2A1, TSACC, EIF3H, RPS29, GAD1, GSN, MKLN1, CIP2A, MAF1, CCT2, LMBR1L, GOLGA2, BECN1, YKT6, NMT1, ZHX2, ASDURF, TMEM179B, CIB2, NPAS1, PRPF40B, GPN3, DDX39B, METTL2B, UQCRQ,
TUT4, REV3L, SACK1E, HINT1, FNDC3B, PGCKA1, FBXO16, NCOR2, ASF1B, MIEF1, HECTD1, HOXC5, SELENOT, UBE2F-SCLY, RPL26, FIZ1, BICRA, ADAMTS17, CFLAR, RRP9, TTC27, SEC61A1, GOSR2, SRRT, LRCH4,
TOLLIP, MRFAP1, PRAME, SLC35E4, ADCY9, LNPEP, OSBPL3, STAT1, ADM, CDIPT, ZNF70, PTGR2, ATAD2, TM9SF1, AURKAIP1, CHMP2B, GOLGB1, GBA1, C1QTNF6, SEPTIN2, FOXN2, RPL27, AIRIM, ARL2-SNX15, PSMD8,
ZBTB3, CR2, RHOF, MOCS2, DLL4, PROC, SAP18, RIOK1, C19orf48P, DAPK3, IL6R, NANS, DRC9, CNOT8, UST, CENPU, VPS13B, ACBD4, ALKBH2, ZNF384, SLC25A11, KIF16B, HELLS, ZNF408, EIF4G2,
MRPS33, RSU1, ZBTB5, ATF7, ABR, EIF3G, ELF1, IDNK, TIPE1, SLC30A5, MZF1, TYW5, ADAM11, AAAS, RAB1A, ZFYVE27, ZNF843, RADIL, PIGC, COMMD6, CNEP1R1, SERHL2, SND1, GAA, MLLT3,
RGMB, MRPS23, SARNP, CDKL3, FKBP4, ABCC12, WBP4, SGSM2, SRA1, NUCB2, SYMPK, PSMC4, ABCC10, UGDH, NUF2, CANT1, ADAM15, PHB1, GEMIN5, BANP, XRCC6, TCF7, TRIM41, UBOX5, PARP10,
RSBN1L, SLC60A1, P4HA1, CEP85, APC, SH3D19, ANKFY1, BLOC1S3, TBC1D4, KAZALD1, M6PR, RAB5B, STEAP1, CITED4, IL34, CPVL, BSDC1, STX16, C14orf119, CLPB, TRIM46, MED4, MCMBP, CDC37, PLD6,
GPR35, AKR1A1, ATP5MK, PSMD5, GTF2H3, IL13RA1, GANC, TUBA1B, CBX8, RMP64, CEP83, ERCC6, MTDH, PROKR1, CCDC174, SWI5, CDC27, CBR1, STK40, METTL18, SNX11, SSBP1, NOP2, ACTB, TMEM223,
C5orf34, NAA20, ZNF593, SNRNP70, GCHFR, CMC1, MIDN, CIRBP, RNMT, UBR5, USP4, EXOC8, SLC25A19, TMEM229B, LAPTM4A, ODR4, CHD2, FBXO4, OVCA2, SNX30, PRKAR2B, HDAC1, KIF9, POFUT2, SYNJ2,
EID2B, SMIM30, H4C1, DENND1C, DGKA, BUB3, TCTN3, PSMC6, ZNF622, MYCN, ARHGEF7, DDX6, GLT8D2, MAPK10, UFC1, GET4, PAIP2, PCGF1, DENND4B, CALM2, LYRM7, GSS, CES3, NSUN4, MRPL49,
BCAR1, ACO2, PCDH1, RP2, WDR38, PNPLA6, MARCHF9, SERPINE2, TIGD2, AZI2, ESCO1, HDLBP, FCHO2, TMEM91, IL6, PSMD3, RBM47, RALGDS, PAXBP1, GAPDH, SLC26A6, DBP, NEMP1, B3GALNT2, GNL1,
POP7, MYL6, RAB5IF, PRKCI, FBXO24, STEAP2, EMP2, SYVN1, COX7C, LYSMD2, OAZ2, PEF1, ARPP19, SAMM50, TXNDC12, SEMA4B, SNRPA1, CEP70, CNKSR1, TEX2, CLTC, MDM4, ZNF699, TRMU, AMOTL2,
SMARCD3, CLDN1, LDHA, METTL5, RPP40, KAT7, RAD52, EPS15L1, LTBR, COL1A1, PCNX3, RPL38, KLRG1, COA4, FITM2, RPL35A, SCRN2, BBS5, FXR2, FBXO43, ATP5MC2, TEDC1, MMAB, CYTH2, JKAMP,
DERPC, FAM241B, AKAP10, NUP214, MTF2, MBD4, CYP2E1, ALG1, NUB1, ZSWIM6, G6PD, TGS1, HNRNPU, EIF3F, MRPL20, SERPINI1, HAUS7, CNNM2, FIP1L1, PRDX5, CTSO, RPL18A, NTAQ1, ZNHIT6, NBN,
GNAT2, ABCB8, EED, SBF2, PNRC2, HTD2, YARS2, DYNLT1, CSTF2T, KANSL1, DHX34, RTN3, USP35, FCRL5, TMEM242, ELK4, FRMD3, OTUB2, PSRC1, KDM4C, NOL12, LARP1, GSTO2, WRAP53, MAPK1IP1L,
TM7SF2, STARD10, SUPT6H, FASTKD3, EEF1AKMT4-ECE2, STK17A, RPS28, TSLIG3C, TBX3, VAV2, NEMF, ZNF689, TCF25, MIGA2, B4GALT7, HEBP2, PRIM1, TMT1B, CREBL2, PC, RPRD2, RPP30, SCAP, TGFB1, KCNAB2,
LAMTOR1, HARS2, SCYL2, ATMIN, DDX46, ATG4C, RNASEH2A, ZSWIM9, ZNF3, TRAF6, NACA, KMT5C, GPRC5B, MYL5, NADK2, EXTL2, S100PBP, BICD1, MRPS5, ISY1, SNX18, ASB6, SORBS3, STX16-NPEPL1, TLCD4-RWDD3,
ZZZ3, AKAP19, RPL10, HOXB6, AREG, USP5, MMEL1, GRAMD1A, KIN, FEM1B, RPS8, PSMB8, CDR2, MFSD11, BMAL1, ADAMTS7, STARD7, MSL2, PON2

Transcription factor: UBP1 (upstream binding protein 1)
